mRNA cis splicing, via spliceosome
Arabidopsis thaliana, Gene Ontology annotations

The joining together, after removal of an intervening sequence composed of one or more introns, of two segments of the same RNA molecule via spliceosomal catalysis to produce an mRNA composed only of exon sequences that all came from the same primary transcript.

Identifier: GO:0045292
Synonyms: nuclear mRNA cis splicing, via spliceosome
Parent terms: is a mRNA splicing, via spliceosome
Child terms with annotated genes: cis assembly of pre-catalytic spliceosome (1); mRNA 5'-splice site recognition (5)
Aspect: biological process
Evidence codes: IBA biological aspect of ancestor; IEA electronic annotation

Genes annotated directly (1):
- OTP51 (endonuclease): involved in, IBA; IEA

Genes annotated directly: involved in, IBA (24):
AT4G38780, ATO, EMB2769, SMP2, AT1G25682, AT1G66510, AT1G17130, AT3G43250, AT5G51300, SMP1, AT3G45950, LIS, AT2G05720, AT5G62290, AT1G03910, AT4G01000, AT1G80930, DOT2, AT2G32050, AT1G25988, MOS4, SUS2, AT3G06455, AT5G64270

Genes annotated directly: involved in, IEA (7):
AT3G25840 CBP20 AT1G13350 PRP40B PRP40A DRT111 AT3G53640

Genes annotated directly: involved in, IEA; IBA (9):
AT3G27600, AT5G12280, AT4G16200, AT5G06520, AT3G49130, AT1G14650, AT2G43960, AT1G14640, AT1G18050

Further genes annotated to more specific terms (6):
- PRP39 (Tetratricopeptide repeat (TPR)-like superfamily protein)
- U6acat (ncRNA)
- AT4G03120 (C2H2 and C2HC zinc fingers superfamily protein)
- U2B'' (U2 small nuclear ribonucleoprotein B)
- PRP39-2 (Tetratricopeptide repeat (TPR)-like superfamily protein)
- AT4G07135 (ncRNA)
